Curated Gene Ontology annotations of one organism
Evidence codes: ISS sequence or structural similarity

ATP binding (molecular function, GO:0005524)
- atp2A1 (Calcium-transporting ATPase): enables, ISS

P-type calcium transporter activity (molecular function, GO:0005388)
- atp2A1: enables, ISS

calcium ion binding (molecular function, GO:0005509)
- atp2A1: enables, ISS

calcium ion transport (biological process, GO:0006816)
- atp2A1: involved in, ISS

negative regulation of striated muscle contraction (biological process, GO:0045988)
- atp2A1: involved in, ISS

positive regulation of fast-twitch skeletal muscle fiber contraction (biological process, GO:0031448)
- atp2A1: involved in, ISS

regulation of striated muscle contraction (biological process, GO:0006942)
- atp2A1: involved in, ISS

H zone (cellular component, GO:0031673)
- atp2A1: located in, ISS

I band (cellular component, GO:0031674)
- atp2A1: located in, ISS

endoplasmic reticulum (cellular component, GO:0005783)
- atp2A1: located in, ISS

endoplasmic reticulum membrane (cellular component, GO:0005789)
- atp2A1: located in, ISS

endoplasmic reticulum-Golgi intermediate compartment (cellular component, GO:0005793)
- atp2A1: located in, ISS

membrane (cellular component, GO:0016020)
- atp2A1: located in, ISS

perinuclear region of cytoplasm (cellular component, GO:0048471)
- atp2A1: located in, ISS

sarcoplasmic reticulum (cellular component, GO:0016529)
- atp2A1: located in, ISS

Organism: Lithobates sylvaticus
